Gene set: PMC6547541-13059 2019 1713 MOESM2 ESM.xlsx-Eig DN-Unnamed 35
Species: Homo sapiens
Database: Enrichr library Rummagene signatures
Study: PMC6547541
Set type: gene sets mined from supplementary tables of open-access papers
Resource: https://rummagene.com/

Labelled down (145):
MUC1, ITGA6, SLC41A1, LYN, H1-0, SEMA4G, SMAD1, RAF1, OTUD7B, TPD52L1, PYGL, TCEA3, RASGRP3, TCF3, SGK1, PTPN14, SLC25A15, TK1, NEDD4, MTR, SP100, GPR160, IRF5, MICB, ZFHX3,
MKNK1, TNFRSF10A, YAP1, KCNQ1, SLC19A1, GPRC5C, IL27RA, DUSP4, ITPRID2, MPST, PACS1, MLEC, ERBB3, UGT1A6, SLC9A1, MGLL, MSRA, PTPRH, SIPA1, IL15RA, PLBD1, MERTK, LARGE1, SMO, LGR4,
TRIM31, TNFRSF10C, SRPK1, SERPINA3, RIPK3, PAQR7, MMP14, PBLD, RHOD, PROX1, SMARCD2, MAPK6, ONECUT1, PMEL, SPRY1, EGFR, TP53I11, NET1, OVOL1, TARBP2, GFUS, OCLN, GPT, TRABD, POLD4,
ZBTB7B, TRAF4, MARVELD3, SAMHD1, SLC16A7, TC2N, PLA2G10, POU2AF1, PLEK2, TJP1, TMEM97, WDR77, WWC1, VWA2, LSR, IQSEC2, SPTBN5, ZBTB16, NGEF, TNFRSF10D, NME1-NME2, TNFRSF10B, IDE, PPM1J, SMPDL3B,
PPARD, NME2, METRNL, TSKU, NR5A2, ITPKA, OASL, RASEF, SNX33, TRAF7, PSTPIP2, RBPJ, MICALL1, GDF15, TLR3, ZNF710, ZFP36L1, JUN, MET, NFKB2, PSMB10, NME2P1, RAB27B, TM4SF1, NFE2L3,
RELB, KIF1C, KLF4, PRR15, SLC25A37, TANC1, SPATA13, FGFRL1, PLA2G1B, TMPRSS2, OTC, UBE2U, RETSAT, HMGA1, TST, MICA, LTF, TCIRG1, SMAD6, MYBBP1A
